chondrocyte hypertrophy
Sus scrofa, Gene Ontology annotations

The growth of a chondrocyte, where growth contributes to the progression of the chondrocyte over time.

Identifier: GO:0003415
Parent terms: is a developmental cell growth; part of chondrocyte development
Child terms with annotated genes: growth plate cartilage chondrocyte growth (2)
Aspect: biological process
Evidence codes: IEA electronic annotation; ISS sequence or structural similarity

Genes annotated directly (1):
- SOX9 (SRY-box transcription factor 9): involved in, IEA; ISS

Further genes annotated to more specific terms (1):
RARG
